GO term: S100 protein binding
Species: Danio rerio
Database: Gene Ontology annotations
Description: Binding to a S100 protein. S100 is a small calcium and zinc binding protein produced in astrocytes that is implicated in Alzheimer's disease, Down Syndrome and ALS.
Identifier: GO:0044548
Synonyms: S100 binding
Parent terms: is a protein binding
Aspect: molecular function
Evidence codes: ISS sequence or structural similarity

Genes annotated directly (1):
- fgf1a (fibroblast growth factor 1a): enables, ISS
